Organism: Homo sapiens
Source: ENCODE eCLIP, as collected in the RBP Gene Set Collection v1.0
Content: genes whose RNA carries reproducible eCLIP peaks of the protein in the named cell line

Bound RNAs (1971):
AACS, AARS1, ABCA1, ABCC1, ABCC10, ABCC3, ABCC6, ABCD3, ABCD4, ABCG5, ABHD14B, ABHD15-AS1, ABHD17A, ABL1, ABTB1, ABTB3, ACAA1, ACAA2, ACACA, ACAP3, ACAT2, ACBD4, ACOX1, ACOX3, ACSF2,
ACSF3, ACSS2, ACTB, ACTN1, ACTN4, ACVR2B, ADARB1, ADCY9, ADGRA3, ADGRD1, ADGRG1, ADGRG6, ADI1, ADIPOR2, ADNP2, ADSL, AEN, AFDN, AFG2A, AFG2B, AGAP1, AGAP1-IT1, AGAP3, AGBL5, AGFG2,
AGO4, AGPAT3, AGPAT5, AGRN, AGT, AGTRAP, AHCTF1, AHCY, AHCYL2, AHSA2P, AJUBA, AK4, AKAP1, AKAP17A, AKAP8L, AKR1A1, AKT1, AKT2, ALDH18A1, ALDH3A2, ALDH4A1, ALDH7A1, ALG1, ALG12, ALOX12P2,
ALPK2, AMBRA1, AMDHD2, AMMECR1, ANAPC1P2, ANAPC7, ANGPTL4, ANKFY1, ANKLE2, ANKMY1, ANKRD11, ANKRD13D, ANKRD17, ANKRD36, ANKZF1, ANLN, ANO9, ANP32A, ANPEP, ANXA5, ANXA6, AOPEP, AP1G1, AP1M1, AP2A1,
AP2A2, AP3D1, AP5Z1, APIP, APLP2, APOC2, APOC4-APOC2, APTX, ARAP1, ARFGAP1, ARFGAP3, ARFRP1, ARGLU1, ARHGAP12, ARHGAP17, ARHGAP18, ARHGAP39, ARHGAP5, ARHGEF10L, ARHGEF16, ARHGEF3, ARHGEF7, ARID1B, ARID3A, ARID4A,
ARID4B, ARIH1, ARL6IP4, ARMH4, ARRB2, ARRDC1, ARSB, ASAP2, ASB1, ASGR1, ASH1L, ASH2L, ASL, ASMER1, ASPH, ASPSCR1, ASS1, ATAD2B, ATAD3B, ATF2, ATF7, ATF7-NPFF, ATP10A, ATP11A, ATP13A1,
ATP13A3, ATP2A2, ATP2B2, ATP6V0E1, ATP7B, ATP9A, ATRAID, ATRIP, ATRN, ATXN1, ATXN10, ATXN3, ATXN7, ATXN7L3, AXIN1, B4GAT1-DT, BAIAP2, BANP, BAX, BAZ2A, BCAN-AS2, BCAP31, BCAR1, BCAR3-AS1, BCL2L1,
BCL6, BCOR, BCR, BDH1, BHMT2, BICRA, BICRAL, BIRC6, BLACAT1, BLCAP, BLOC1S5-TXNDC5, BLTP3A, BMP1, BMP4, BMS1P4, BMS1P4-AGAP5, BPIFB2, BRD1, BRD3, BRD9, BRI3, BRI3BP, BRPF3-AS1, BSG, BSN,
BTAF1, BTBD19, BZW1, C11orf68, C16orf95, C1GALT1, C1QTNF1-AS1, C1QTNF6, C20orf204, C22orf39, C2orf42, C2orf68, C2orf72, C3, C5orf24, C8orf82, CA5A, CABIN1, CABLES1, CACFD1, CAD, CADM1, CALCRL-AS1, CALD1, CALM3,
CALML4, CAMSAP1, CAMSAP3, CAMTA1, CANT1, CAPN1-AS1, CAPN10, CAPN15, CAPN7, CAPZB, CARD10, CARHSP1, CARM1, CARS1, CARS2, CASKIN1, CAST, CASTOR3P, CBFA2T2, CBX1, CBX2, CBX4, CCDC106, CCDC12, CCDC144NL-AS1,
CCDC167, CCDC183-AS1, CCDC57, CCDC68, CCDC85C, CCNC, CCNF, CCNL2, CCNT2, CCNY, CD99, CD99P1, CDC14B, CDC16, CDC25B, CDC27, CDC42, CDC42BPB, CDC7, CDH2, CDHR2, CDHR3, CDHR5, CDIP1, CDK13,
CDK4, CDK5RAP2, CDK6, CDKN1A, CDR2, CDS2, CDT1, CEACAM16-AS1, CEMIP2, CENPA, CENPM, CENPP, CEP192, CEP295NL, CEP43, CEP68, CEP72, CEP95, CERCAM, CERK, CERS2, CERS6, CES1, CFAP410, CFDP1,
CFI, CFL1, CGGBP1, CHASERR, CHCHD10, CHD1L, CHD2, CHD6, CHD7, CHD9, CHDH, CHEK1, CHFR, CHID1, CHKA, CHLSN, CHM, CHMP1A, CHMP6, CHST13, CHST15, CIRBP, CIRSR, CLASP1, CLDND1,
CLEC16A, CLMN, CLN8, CLSTN3, CLUHP3, CMIP, CMTR2, CNBP, CNIH4, CNKSR3, CNNM3, CNNM4, CNOT2, CNOT3, COA4, COBLL1, COG2, COG3, COG7, COG8, COL18A1, COL18A1-AS2, COL27A1, COMMD10, COPA,
COPS8-DT, COQ6, COQ7, COQ8A, COQ9, COX10-DT, COX18, COX4I1, CPD, CPNE1, CPOX, CPSF1, CPSF4, CPSF7, CPT1A, CRAMP1, CREB1, CREB3L2, CREBBP, CRIM1, CROCC, CRTC1, CRTC2, CRYBB2P1, CRYL1,
CRYZL2P-SEC16B, CSNK1D, CSNK1E, CSNK1G2, CSNK2A2, CSRNP1, CTBP1, CTCF, CTDSP1, CTDSPL, CTDSPL2, CTF1, CTIF, CTNNA1, CTNNB1, CTPS1, CTSB, CTSD, CTTN, CUL1, CUL4A, CUL9, CUX1, CXXC5, CYB5A,
CYB5R3, CYBC1, CYFIP1, CYFIP2, CYP27A1, CYP2W1, CYP4V2, CYREN, CYTH1, D2HGDH, DAG1, DAPK1, DAPK3, DAZAP1, DBN1, DCAF16, DCAF8, DCDC2, DCP1A, DCTN2, DCTN5, DCUN1D1, DCUN1D3, DDT, DDX17,
DDX46, DDX51, DEAF1, DECR2, DEDD2, DENND1A, DENND3, DENND4A, DENND4B, DGAT1, DGAT2, DGCR8, DGKD, DGKG, DHFR, DHRS2, DHRS3, DHRSX, DHX38, DHX9, DIAPH1, DIDO1, DIP2C, DIP2C-AS1, DIRC3,
DLEU1, DLEU2, DLG5, DLGAP4, DLK1, DLX6-AS1, DNAJB6, DNASE1L2, DNHD1, DNM2, DOCK1, DOCK4, DOCK5, DOCK6, DOT1L, DPH1, DPYSL2, DSP, DUS1L, DUSP22, DUSP3, DUSP9, DVL1, DYNC2I1, DYNLRB1,
DYRK1A, ECH1, ECHS1, ECPAS, EDA, EDF1, EEF1D, EEF2, EEF2K, EEFSEC, EEIG1, EEPD1, EFCAB13-DT, EFHC1, EGFR, EHBP1, EHMT1, EIF2AK1, EIF2S3, EIF3G, EIF3J-DT, EIF4A1, EIF4A2, EIF4B, EIF4H,
EIPR1, ELF1, ELK4, ELOVL2, EME2, EML4, ENDOV, ENTR1, EP400, EP400P1, EPB41, EPB41L1, EPB41L2, EPCAM-DT, EPHA2, EPN1, EPN2, EPS15L1, EPS8L2, ERBB2, ERBB3, ERBIN, ERCC6L2, ERGIC1, ERI2,
ERI3, ERICH1, ERMARD, ESRP2, ESRRA, ESYT1, ESYT2, ETFA, ETFB, ETS2, EVA1A, EVC, EVI5, EVL, EWSR1, EXD3, EXOC3, EXOC3L4, EXOC7, EXT1, F11, F7, FAAP20, FAM114A1, FAM117B,
FAM120A, FAM120B, FAM131A, FAM135B, FAM13A, FAM157C, FAM168A, FAM169A, FAM171A1, FAM193A, FAM193B, FAM20C, FAM216A, FAM222B, FAM50A, FAM91A1, FAM99A, FANCA, FARP1, FARP2, FARS2, FASN, FASTK, FASTKD1, FBH1,
FBLN7, FBRS, FBRSL1, FBXL18, FBXL3, FBXL5, FBXO11, FBXO17, FBXO2, FBXO31, FBXW11, FBXW4, FBXW5, FBXW7, FCHSD2, FCSK, FER, FGD4, FGD5-AS1, FGFR3, FGFR4, FGFRL1, FGL1, FHIP2B, FHIT,
FKBP1A, FLCN, FLNB, FLOT1, FMC1, FMNL2, FN1, FNBP1, FNBP1L, FNDC3B, FNIP1, FNIP2, FNTA, FOCAD, FOSL2, FOXA1, FOXK1, FOXK2, FOXN2, FOXN3, FOXO1, FOXO3, FOXP1, FOXP4, FOXP4-AS1,
FRAS1, FREM1, FRK, FRMD3, FTCD, FTX, FUBP3, FUOM, FURIN, G2E3, GAA, GAB2, GABRE, GAK, GALE, GALM, GALNS, GALNT1, GALNT11, GALNT2, GATA2-AS1, GATA4, GATAD2A, GATD1-DT, GATD3,
GBE1, GBF1, GCN1, GDF15, GDI2, GDPD5, GET4, GFOD3P, GGA2, GGA3, GIPC2, GK, GLI4, GLUD1, GLUL, GLYCTK, GMDS, GMDS-DT, GNB1, GNG4, GNG7, GNPTG, GOLGA3, GOLGA4, GOT1-DT,
GPAM, GPATCH8, GPC3, GPC6, GPI, GPR137, GPR35, GPRC5C, GPT2, GRAMD1A, GRAMD4, GRB10, GREB1, GRK2, GRK6, GRTP1, GSDMB, GSDMD, GSE1, GTF2A1, GTF2IRD1, GTF3C1, GTF3C2, GTPBP1, GTSE1,
GUCD1, GUSBP11, H1-10-AS1, HABP4, HACD3, HAGH, HBP1, HBS1L, HCG18, HDAC2, HDAC4, HDAC5, HDGFL2, HDHD3, HDLBP, HEBP2, HECTD1, HECTD4, HELLS, HEXA, HEXD, HGD, HGS, HIBCH, HIC2,
HINT1, HIPK2, HIRA, HIVEP2, HLF, HM13, HMBOX1, HMGCR, HNF1A, HNF1A-AS1, HNF4A, HNRNPA3, HNRNPD-DT, HNRNPH1, HNRNPH2, HNRNPK, HNRNPL, HNRNPM, HNRNPR, HNRNPU, HNRNPUL1, HP1BP3, HPCAL1, HPN, HPS4,
HS1BP3, HS1BP3-IT1, HS6ST1, HSD3B7, HSP90AA1, HTT, IARS1, ICE1, IDH3A, IFFO1, IFFO2, IGF1R, IGF2, IGF2BP1, IGF2BP2, IGF2R, IL17RB, IL18BP, IL1R1, ILF3, IMMP2L, INF2, ING4, ING5, INPP5E,
INPPL1, INS-IGF2, INSR, INTS1, INTS11, INTS3, IQSEC1, IRAK2, IRF2BP1, ITCH, ITFG2-AS1, ITGB5, ITIH2, ITPA, ITPK1, ITPR2, ITSN1, IVD, JADE2, JAG1, JMJD1C, JTB, JUP, KALRN, KAZN,
KBTBD11-OT1, KCMF1, KCNC3, KCNQ1OT1, KCTD1, KCTD10, KCTD2, KCTD5, KDM3A, KDM3B, KDM4B, KDM6A, KDM7A, KHK, KIAA0232, KIAA0930, KIAA1614-AS1, KIAA1671, KIAA1958, KIF18B, KIF1B, KIF1C, KIF21A, KIF22, KIF9-AS1,
KIFC2, KIFC3, KIZ, KLC1, KLF13, KLHDC4, KMT5B, KPNA4, KPNB1, KRCC1, KTN1, L3MBTL4, LAMA5, LARGE1, LARP1, LARP4B, LCORL, LDHA, LDLRAD4, LDLRAP1, LEMD1, LEMD2, LETM1, LIG3, LIMD1,
LIMD1-AS1, LIME1, LIMK2, LIMS1, LINC-PINT, LINC00115, LINC00324, LINC00355, LINC00511, LINC00907, LINC01019, LINC01250, LINC01310, LINC01623, LINC01752, LINC01770, LINC01783, LINC02008, LINC02987, LINC03006, LINC03073, LITAF, LMBR1, LMBRD2, LMF1,
LMNA, LMTK1, LMTK3, LNCAROD, LNPK, LONP1, LPA, LPCAT1, LPCAT2, LPIN2, LPP, LRMDA, LRP1, LRP5, LRP5L, LRRC24, LRRC27, LRRC61, LRRC75B, LRRC8D, LRRFIP1, LSM14B, LSS, LTB4R2, LTO1,
LUC7L, LUC7L2, LUC7L3, LUZP1, LYRM1, LYRM4, LZTS2, MACF1, MACROD1, MAD1L1, MAEA, MAFG, MAGI1, MAGI2, MAMDC4, MAML2, MAN1A1, MANBAL, MANEAL, MAP2K2, MAP2K4, MAP3K1, MAP3K11, MAP4K3, MAP4K4,
MAP7D2, MAPKAPK5, MARCHF6, MARK4, MATCAP1, MAVS, MBD3, MBNL2, MBP, MBTD1, MBTPS1, MCF2L, MCL1, MCM3AP, MCM5, MCTS2, MEAK7, MED16, MED22, MED28, MED4, MEGF6, MERTK, METTL22, METTL23,
METTL2A, METTL2B, METTL9, MFSD12, MGAT4A, MGAT5, MGRN1, MIA2, MICAL3, MIDN, MIER2, MIR1292, MIR17HG, MIR193BHG, MIR224, MIR2467, MIR3142HG, MIR33B, MIR34AHG, MIR3648-1, MIR3691, MIR4713HG, MIR5001, MIR589, MIR612,
MIR6769A, MIR6821, MIR7-1, MIR924HG, MIR933, MKNK2, MLH3, MLXIPL, MMAB, MMADHC, MMD, MMP15, MMS19, MMUT, MNT, MOGAT3, MON2, MORF4L1, MORN4, MOSMO, MPHOSPH10, MPRIP, MREG, MRPL37, MRTFA,
MSI2, MSL2, MTA1, MTA3, MTAP, MTARC1, MTCL2, MTDH, MTF1, MTHFSD, MTMR12, MTSS1, MXD4, MYH9, MYLK, MYO18A, MYO1B, MYO1D, MYO5C, MYO6, N4BP1, NAA20, NAA60, NAB1, NACC2,
NADSYN1, NAPA, NARF, NARS2, NAT10, NAV2, NAXD, NCBP3, NCLN, NCMAP, NCOA2, NCOA3, NCOA5, NCOA7, NCOR2, NCR3LG1, NDRG1, NDRG2, NDST1, NDUFA10, NDUFAF5, NDUFAF7, NDUFS7, NDUFS8, NDUFV3,
NEAT1, NECAB3, NEDD4L, NEDD9, NEK3, NEK6, NELFB, NEU4, NFATC2, NFATC3, NFE2L1, NFE2L2, NFIA, NFS1, NGEF, NHERF1, NHERF2, NHSL1, NIBAN2, NINL, NIPA2, NISCH, NKAPD1, NKD1, NKIRAS1,
NLGN2, NLGN4Y, NLRC5, NME4, NMNAT3, NMT1, NMT2, NOB1, NOL11, NOL12, NOL4L, NOL8, NOP56, NOTUM, NPAS2, NPDC1, NPEPPS, NPM1, NPM2, NPRL3, NPSR1-AS1, NR1H4, NR2F1, NR2F1-AS1, NRIP1,
NSD2, NSMF, NSUN2, NT5C2, NT5DC3, NTHL1, NUBP2, NUBPL, NUCKS1, NUMA1, NUMB, NUP155, NUP210, NUP35, NUP50-DT, NUP98, NXN, NYNRIN, OAZ1, OCEL1, OGFOD3, OGFR, OLA1, ONECUT1, OPLAH,
OR1F1, OSBPL10, OSBPL2, OSGIN1, OTULIN, P2RY8, P3H1, P4HA1, PACS1, PACSIN2, PANK4, PAOX, PAQR8, PARD3, PARN, PARP10, PATZ1, PAXIP1-DT, PC, PCBD1, PCBP1-AS1, PCBP2, PCBP4, PCGF3, PCGF3-AS1,
PCK2, PCNT, PCSK6, PCSK9, PCYT2, PDCD7, PDE4D, PDE7A, PDE8A, PDE9A, PDF, PDIA5, PDLIM7, PDPK1, PDXK, PECR, PEDS1-UBE2V1, PEG3, PEPD, PES1, PEX14, PFKFB4, PFKL, PGAP6, PGD,
PGP, PHAF1, PHC2, PHF2, PHGDH, PHIP, PHKA2, PHKB, PHLPP1, PHYHIPL, PHYKPL, PI4KA, PIAS4, PICK1, PIEZO1, PIEZO2, PIGG, PIGL, PIGO, PIK3CB, PIK3R2, PIM3, PIN1, PIN4, PINX1,
PIP4P1, PIP5K1A, PISD, PITPNM2, PKD1, PKIG, PKM, PKP4, PLBD2, PLCB1, PLCG1, PLCXD1, PLD1, PLEC, PLEKHA2, PLEKHA7, PLLP, PLOD2, PLPP3, PLXDC1, PLXDC2, PLXNA1, PLXND1, PMM2, PNCK,
PNPLA2, PNPLA3, POLG, POLG-DT, POLR2E, POLR2J4, POLR3E, POR, POU2AF3, POU2F1, POU5F1, PPARA, PPIF, PPIG, PPM1G, PPM1H, PPP1CA, PPP1R2, PPP1R37, PPP1R3E, PPP1R9A, PPP2CB, PPP2R2A, PPP2R2D, PPP2R5E,
PPP4R1, PPP4R4, PPP6R2, PPT2, PPT2-EGFL8, PRAG1, PRAP1, PREP, PRH1, PRKAB1, PRKAR1A, PRKAR1B, PRKCA, PRKCZ, PRKDC, PRKRA, PRMT2IP, PRMT7, PRNP, PROC, PROX1-AS1, PRPF18, PRPF40B, PRPF6, PRPSAP1,
PRR4, PRR5, PRR5-ARHGAP8, PRR7-AS1, PRRC2B, PRRC2C, PRRT3-AS1, PRSS53, PSAT1, PSMA1, PSMD11, PSMD12, PSMD13, PSME4, PTBP3, PTCH1, PTDSS2, PTGES2, PTGES3, PTK2, PTK7, PTMA, PTOV1, PTP4A3, PTPN1,
PTPN23, PTPN9, PTPRF, PTPRM, PTPRN2, PTPRS, PTTG1IP, PUM1, PUM2, PUS10, PUS7, PVT1, PWWP2B, PXK, QARS1, QRICH2, QSOX2, QTGAL, QTMAN, RAB11FIP3, RAB11FIP4, RAB12, RAB17, RAB23, RAB40B,
RAB7A, RABGEF1, RABGEF1P1, RABL6, RAD17, RAD51B, RAD51D, RAE1, RAI1, RALB, RALGAPA2, RALGAPB, RALGPS2, RALY, RANBP1, RANBP3, RANGAP1, RAP1GAP, RAPGEF1, RAPGEF5, RARA, RASA1, RB1, RBCK1, RBFA,
RBFOX2, RBM12, RBM14, RBM14-RBM4, RBM25, RBM26, RBM3, RBM33, RBM38, RBM5, RBM6, RBMS1, RBPMS, RC3H1, RERE, RETREG2, RETREG3, RFNG, RFWD3, RFX5, RFX7, RGS12, RHBDF1, RHBG, RHOQ,
RHOT2, RIF1, RILPL1, RIN2, RIPK1, RIPK4, RNASET2, RNF123, RNF126, RNF128, RNF168, RNF170, RNF213, RNF220, RNH1, RNY4, ROBO1, ROCK2, RPAIN, RPAP1, RPH3AL, RPL13, RPL17, RPL17-C18orf32, RPL22,
RPL23A, RPL27A, RPL36A-HNRNPH2, RPRD1A, RPS10, RPS10-NUDT3, RPS12P16, RPS15, RPS19, RPS24, RPS27L, RPS3P7, RPS6KA2, RPS6KA3, RPS6KB1, RPTOR, RPUSD4, RRBP1, RREB1, RRM2, RRN3P3, RRP1B, RRP7A, RRP7BP, RSBN1L,
RSRC1, RTEL1, RTEL1-TNFRSF6B, RUFY1, RUNX1, RUSF1, RUVBL2, RXRA, RXRB, S100A16, SACK1G, SAFB, SAFB2, SAMD4A, SAMD4B, SAMTOR, SARDH, SART1, SAT1, SBF1, SBF2, SBNO2, SCAF1, SCAF4, SCAF8,
SCAND3-AS1, SCARB1, SCARNA16, SCFD1, SCIRT, SCRIB, SDC2, SDHAP3, SDK1, SDR39U1, SEC14L1, SEC16A, SEC16B, SEC24D, SECISBP2, SELENOI, SELENOO, SEMA3B, SEMA4C, SEMA4G, SEMA6B, SENP2, SENP3-EIF4A1, SENP5, SEPTIN2,
SEPTIN8, SEPTIN9, SERGEF, SERPINA5, SERPINF1, SERPINF2, SERTAD3, SESTD1, SET, SETD6, SFI1, SFSWAP, SFT2D1, SFXN5, SGK2, SH3BP2, SH3BP4, SH3D19, SH3PXD2A, SH3TC1, SHANK2, SHANK3, SHB, SHC2, SHH,
SHOC2, SIK3, SIL1, SIPA1L1, SIRAL2, SIX5, SKI, SKP1, SLC12A4, SLC12A7, SLC13A3, SLC13A5, SLC16A3, SLC16A5, SLC17A9, SLC19A1, SLC1A5, SLC22A23, SLC22A31, SLC22A7, SLC25A13, SLC25A3, SLC25A33, SLC27A1, SLC27A5,
SLC2A10, SLC2A14, SLC2A9, SLC35D2, SLC35E2B, SLC35E3, SLC35F5, SLC35F6, SLC35H1, SLC38A10, SLC38A3, SLC38A5, SLC39A10, SLC39A11, SLC39A14, SLC39A4, SLC47A1, SLC5A11, SLC5A6, SLC60A2, SLC66A2, SLC7A1, SLC7A2, SLC7A5, SLC7A6,
SLC8B1, SLC9A3-AS1, SLC9D1, SLX9, SMAD3, SMAD3-DT, SMAD6, SMAP2, SMARCA1, SMARCA4, SMARCAL1, SMARCB1, SMARCD2, SMARCE1, SMG7, SMOC1, SMPD4, SMUG1, SMURF1, SMYD2, SMYD3, SNAI3-AS1, SNAP25-AS1, SNAPC3, SND1,
SNHG14, SNHG17, SNHG20, SNORA53, SNORA74B, SNORC, SNRNP70, SNRPN, SNTA1, SNTB1, SNURF, SNX1, SNX30, SNX33, SNX9, SOBP, SORBS1, SORBS2, SORBS3, SORCS2, SORT1, SOS1, SOX5, SOX9, SPATS2,
SPATS2L, SPEN, SPG7, SPHK1, SPIRE2, SPOP, SPPL2B, SPTAN1, SPTBN1, SQSTM1, SRC, SRCIN1, SREBF1, SREBF2, SRFBP1, SRP54, SRPK2, SRRM2, SRSF5, SRSF6, SS18L1, SSH2, SSU72, ST3GAL2, ST3GAL6,
ST6GALNAC6, STARD10, STARD13, STARD7-AS1, STAT5B, STC2, STK11, STK24, STK25, STK35, STK36, STK40, STON2, STRN3, STRN4, STX18-AS1, STX7, STX8, SUB1, SUGP2, SUGT1P3, SUMF1, SUMO1, SUN1, SUPT5H,
SURF4, SUSD6, SUZ12P1, SWI5, SYNE3, SYNJ2, SYT7, SZT2, TACC2, TACC3, TAF1, TAF15, TAF4, TAFA5, TAMALIN, TAOK2, TAS2R14, TASOR2, TBC1D10B, TBC1D14, TBC1D16, TBC1D22A, TBC1D22B, TBC1D5, TBC1D7,
TBC1D9B, TBCD, TBCK, TBL1X, TBL2, TCEA2, TCERG1, TCF12, TCF20, TCF25, TCF3, TCF7L2, TCP11L2, TEAD1, TEAD4, TEDC2, TELO2, TENT4A, TERF1, TEX10, TEX22, TF, TFDP1, TGFA, TGFBR1,
TGFBR3, THAP4, THOC5, THOP1, THRB, THUMPD1, TIA1, TIAL1, TIAM2, TIGD1, TIMM44, TIMP2, TJAP1, TJP2, TKT, TLCD3A, TLK1, TM2D3, TM4SF5, TMBIM1, TMC6, TMEM120B, TMEM123, TMEM123-DT, TMEM135,
TMEM150A, TMEM179B, TMEM18-DT, TMEM181, TMEM192, TMEM214, TMEM242, TMEM259, TMEM276, TMEM276-ZFTRAF1, TMEM63B, TMEM87A, TMEM94, TMPRSS6, TMPRSS9, TNFRSF14, TNFRSF1A, TNFRSF21, TNFSF14, TNIP1, TNKS, TNRC18, TNRC6B, TNS1, TNS2,
TNS3, TOB2, TOM1, TOMM40, TOX3, TP53I13, TPCN2, TPD52L2, TPGS2, TPM3P9, TPP2, TPST1, TPT1-AS1, TPTEP2-CSNK1E, TRA2A, TRAF4, TRAK1, TRAM2, TRAP1, TRAPPC12, TRAPPC6A, TRAPPC9, TREX1, TRIB3, TRIM25,
TRIM52-AS1, TRIM56, TRIM65, TRIM71, TRIM8, TRIO, TRIP10, TRIP12, TRMU, TRPC4AP, TRPM7, TRRAP, TSC2, TSHZ1, TSNARE1, TSPAN11-AS1, TSPAN4, TSPAN7, TSPAN9, TSR3, TTC21B, TTC28, TTC32, TTC38, TTC5,
TTC7A, TTF1, TTL, TTLL11, TTYH3, TUBB3, TUBGCP3, TULP4, TUT4, TXNDC5, TXNRD2, TYK2, TYW3, U3, UAP1L1, UBAC2, UBALD1, UBAP2L, UBE2B, UBE2D2, UBE2G1, UBE2I, UBE2L3, UBE2M, UBE2V1,
UBE2Z, UBP1, UBR3, UBR4, UBXN2B, UCN, UICLM, UIMC1, UNK, UNKL, UPF1, UPF3A, UQCC1, UQCC5, UROC1, USP10, USP24, USP3, USP34, USP35, USP36, USP7, USP8, UTP18, UTRN,
VAC14, VASN, VAT1, VAV2, VAX2, VDAC1, VDAC3, VEGFA, VGLL4, VIL1, VOPP1, VPS13B, VPS13C, VPS37B, VPS51, VPS9D1, VRK1, VTRNA1-1, VTRNA1-3, VWCE, WASF1, WASHC3, WDFY2, WDFY3, WDR1,
WDR26, WDR27, WDR33, WDR45B, WDR5, WDR70, WNK2, WNT3, WTIP, WWC2, WWOX, WWTR1, XRCC3, XRCC6, XRN2, XXYLT1, YAP1, YBX1, YBX3, YIPF6, YWHAH-AS1, ZBED4, ZBTB20, ZBTB38, ZBTB4,
ZBTB46, ZBTB48, ZBTB7A, ZC3H12A, ZC3H3, ZC3H6, ZC3HAV1, ZCCHC14, ZCCHC2, ZCCHC9, ZDHHC14, ZDHHC7, ZDHHC8, ZFAND3, ZFAS1, ZFHX3, ZFP36L2, ZFP64, ZFPM1, ZHX2, ZHX3, ZIM2, ZMIZ1, ZMYM2, ZMYM5,
ZMYND8, ZNF195, ZNF207, ZNF217, ZNF236, ZNF251, ZNF282, ZNF292, ZNF331, ZNF337-AS1, ZNF362, ZNF367, ZNF382, ZNF384, ZNF395, ZNF407, ZNF410, ZNF436-AS1, ZNF44, ZNF444, ZNF444P1, ZNF500, ZNF511-PRAP1, ZNF516, ZNF518A,
ZNF550, ZNF551, ZNF580, ZNF581, ZNF587B, ZNF609, ZNF644, ZNF655, ZNF687, ZNF710, ZNF74, ZNF761, ZNF783, ZNF8, ZNF8-ERVK3-1, ZNF92, ZNRF1, ZNRF3, ZSCAN26, ZXDC, ZZZ3

RNA-binding protein and cell line: XPO5 HepG2
